# seminiferous

Organism: Homo sapiens
Source: Harmonizome dataset GeneRIF Biological Term Annotations
Set type: biological term
Association: gene-biological term associations from literature-supported statements describing functions of genes
Measurement: association by literature curation

Genes (14):
- BUB1 (BUB1 mitotic checkpoint serine/threonine kinase)
- CLDN11 (claudin 11)
- EPS8 (EGFR pathway substrate 8, signaling adaptor)
- GJA1 (gap junction protein alpha 1)
- H19 (H19 imprinted maternally expressed transcript)
- HMOX1 (heme oxygenase 1)
- INHA (inhibin subunit alpha)
- INHBB (inhibin subunit beta B)
- NR5A1 (nuclear receptor subfamily 5 group A member 1)
- NUB1 (negative regulator of ubiquitin like proteins 1)
- REG1A (regenerating family member 1 alpha)
- TGFB3 (transforming growth factor beta 3)
- TNF (tumor necrosis factor)
- TRPV1 (transient receptor potential cation channel subfamily V member 1)
